Organism: Homo sapiens
Source: ChEA3 tissue library, lymphatic
Content: genes co-expressed with the factor in samples of this tissue

Co-expressed genes (300):
ZSCAN29, ZNF24, ZNF780B, KDM7A, ZNF182, ZNF439, REV1, CEP295, USP48, UBR5, GP1BA, PAPOLG, CEP192, CNOT6, KCTD18, ZBTB6, TNRC6A, ZMYM6, MYSM1, UGT8, CD84, FBXO11, HSF5, TLK1, BBIP1,
DYRK1A, ZNF681, ZNF461, C10orf95, SIRT1, CHD8, RABEP1, LHX4, ZNF562, ZRANB3, UTP15, CTDSPL2, AP1S3, BOD1L1, BRD7, PTPRO, DDX6, PCF11, ZNF721, MREG, ZFP69B, TARBP1, ZNF607, OGA, ZNF440,
MIOS, HAUS3, ASB14, CHD2, UTP25, IGKV1D-27, KRR1P1, RPL7AP10, LRCH1, CTD-2262B20.1, PPP1R21, PSMD10P1, ZNF737, ANKHD1, AC074141.3, TTC3P1, OTUD3, TRIM4, ATP6V0A2, CEP120, C2CD5, GTF3C3, CCDC117, STRN, ZNF92,
ANKRD26P3, INTS8, TBCK, NSD3, RUBCN, ZNF12, EIF4A2P2, MTND4P23, TUBB4A, ZNF84, RP11-322D14.1, ZNF284, ZFC3H1, ANKRD13A, ZNF175, VRTN, FNBP4, DEPDC5, ZFP30, UBXN7, LILRB4, CNTRL, RHOT1, TXLNB, CLDN20,
DMTF1, TTC21B, ZNF136, CDK13, MDN1, KLHL12, RUNDC1, HNRNPRP1, USP7, POU5F1P6, RNF111, AC008746.5, ZNF594, SLC18A1, RBBP8P1, TUT4, RP11-30L15.4, TFAP4, RESF1, PLEKHA8, OR7E128P, KRT8P34, RGS17P1, ATP13A3, IFT80,
TCOF1, NONOP2, HMGN1P36, CEP131, PAIP1P1, NEU3, ALOX12P1, PDS5A, CADM4, CHST10, RP11-564A8.8, ARFGEF2, FAM197Y6, KMT5B, ZNRF2, IGSF9B, ZNF789, THOC1, ATP8A1, SART3, GALNT8, TPR, RAB22A, MCM8, CTCF,
PCM1, CCT6A3P, RP11-386I23.1, OR52U1P, FAM193A, DOP1A, BRWD3, RP11-438J1.1, RP11-212D19.5, SUDS3, RP11-383J24.2, UPF2, IFNLR1, CCDC93, ZNF549, BEND5, OR10AE1P, CCDC62, RP11-383F6.1, KATNAL2, BNIP3P27, PRP4K, AANAT, ZNF280C, KDM1B,
LTV1P1, RP11-573M3.3, AC006195.2, KIAA0753, SNRPGP4, MYL12BP2, CTA-246H3.11, COA1, FMO4, ENPP7P8, TUBB4BP2, CTC-493P15.2, CTC-512J12.7, CRYGS, TAF4B, CTD-2623N2.3, RP5-1073F15.1, BCLAF1P2, AL596220.1, GTPBP10, GH1, RP11-544M22.3, SDHDP2, ZNF83, NDUFA8P1,
RP4-673D20.5, MIPEPP1, ZNF510, NAA15, CYCSP32, AP000662.9, TRAJ30, RXFP1, RP1-223H12.5, EIF2S2P5, RP11-883G10.1, IGKV1D-16, MDGA1, MTNR1B, ZNF616, AKAP9, TRAJ4, RP11-142L1.3, TRAJ17, CTB-10G5.1, CLEC9A, AC062016.2, SETX, RP11-109M19.4, AK3P3,
KLF3P1, CTBP2P4, RPRD1A, RP11-807E13.2, NUBP1, RPL26P35, DPY19L2P2, VILL, ZNF519P4, CWF19L2, CCT6A2P, AFTPH, TBX4, FRYL, FAM181B, NSRP1P1, SMARCC1, IFNA5, UBE2CP2, RP11-417N10.5, CCDC77, AC016894.1, PHF14, ZNF624, RP11-378G13.2,
CBFA2T2, CDK8, RP3-437C15.1, RP11-491H9.4, RP11-684B2.3, ART1, IL24, NEMF, CDAN1, GPBP1L1, CYCSP55, TATDN3, PPM1D, NIPAL3, EBAG9P1, RP11-718B12.5, MTND3P1, RP5-1049G16.4, MKI67P1, TRAJ10, AP001258.5, BTAF1, CARINH, USP34, PEX1,
ZNF143, UPF3AP3, HELQ, PRPF3, PXT1, ZFP62, RSPRY1, RP11-420K14.3, HNRNPA1P53, AC013267.1, CTC-308K20.4, RP4-631H13.6, RP1-272E8.1, AL355480.2, U2SURP, RP11-708L7.9, SAFB, PCDHB9, NFKB1, TENT4B, TRAJ3, DNAI3, AL590762.11, VHL, ZNF365

Transcription factor: RBAK (RB associated KRAB zinc finger)
